Organism: Drosophila melanogaster
Source: Gene Ontology annotations
Aspect: biological process
Evidence codes: IBA biological aspect of ancestor; IEA electronic annotation; IMP mutant phenotype

Genes annotated directly (8):
- mus301 (mutagen-sensitive 301): involved in, IMP PMID:35328029; IBA
- Fancm (Fanconi anemia group M helicase): involved in, IMP PMID:25205745; IMP PMID:35328029; IBA; IEA
- nbs (nbs): involved in, IMP PMID:19395318
- spn-A (spindle A): involved in, IMP PMID:15238522; IMP PMID:17660539
- okr (okra): involved in, IMP PMID:17660539; IBA
- spn-B (spindle B): involved in, IBA
- mei-41 (meiotic 41): involved in, IMP PMID:17194776
- Blm (Bloom syndrome helicase): involved in, IMP PMID:15501916; IMP PMID:17507683; IMP PMID:35328029

Further genes annotated to more specific terms (3):
mei-W68 spn-D Marcal1

GO term: double-strand break repair via synthesis-dependent strand annealing
SDSA is a major mechanism of double-strand break repair in mitosis which allows for the error-free repair of a double-strand break without the exchange of adjacent sequences. The broken DNA searches for and base pairs with a homologous region in an intact chromosome. DNA synthesis initiates from the 3' end of the invading DNA strand, using the intact chromosome as the template. Newly synthesized DNA is then displaced from the template and anneal with its complement on the other side of the double-strand break.
Identifier: GO:0045003
Parent terms: is a double-strand break repair via homologous recombination
Child terms with annotated genes: DNA recombinase assembly (3); heteroduplex formation involved in double-strand break repair via synthesis-dependent strand annealing (1)
